Organism: Arabidopsis thaliana
Source: Gene Ontology annotations
Aspect: molecular function
Evidence codes: IBA biological aspect of ancestor; IDA direct assay; IEA electronic annotation; IGI genetic interaction; IMP mutant phenotype; ISS sequence or structural similarity; TAS traceable author statement

Genes annotated directly (7):
- REV1: enables, IDA PMID:17827267; IEA; IBA
- POLD3: contributes to, IBA | enables, ISS PMID:17556508
- POLH: enables, IGI PMID:16857217; IDA PMID:18494853; IEA; IBA
- AT1G49980 (DNA/RNA polymerases superfamily protein): enables, IDA PMID:15200644; IMP PMID:15200644; IDA PMID:17550419; IEA; 1 more
- POLGAMMA2: enables, TAS PMID:19182105; IEA; IBA
- ICU2: enables, TAS PMID:17873092; IEA; IBA
- REV3 (recovery protein 3): enables, IEA; IBA; ISS PMID:12953110

Genes annotated directly: enables, IEA; IBA (6):
AT5G63960 TIL1 POLGAMMA1 Pol{lambda} TIL2 AT4G32700

Genes annotated directly: enables, IEA (8):
AT1G14460 AT4G24790 AT4G18820 POLD2 STI AT5G52800 MATR AT5G45720

GO term: DNA-directed DNA polymerase activity
Catalysis of the reaction: deoxynucleoside triphosphate + DNA(n) = diphosphate + DNA(n+1); DNA-template-directed extension of the 3'-end of a DNA strand by one nucleotide at a time.
Identifier: GO:0003887
Parent terms: is a DNA polymerase activity
